Organism: Danio rerio
Source: Alliance of Genome Resources curated wild-type expression
Aspect: zebrafish anatomy

Genes expressed here (24):
- smarca4a (SWI/SNF related BAF chromatin remodeling complex subunit ATPase 4a): (Larval:Day 5, RNA in situ) PMID:37102214
- atp1a1a.1 (ATPase Na+/K+ transporting subunit alpha 1a, tandem duplicate 1): (Larval:Protruding-mouth, RNA in situ)
- fgf10a (fibroblast growth factor 10a): (Pharyngula:High-pec, RNA in situ) PMID:22016187; (Pharyngula:Prim-25, RNA in situ) PMID:22016187
- irg1l (immunoresponsive gene 1, like): (Larval:Day 4, RNA in situ) PMID:24852213; (Hatching:Long-pec, RNA in situ) PMID:24852213
- fosab (Fos proto-oncogene, AP-1 transcription factor subunit b): (Hatching:Long-pec, RNA in situ) PMID:37664458; (Larval:Day 5, RNA in situ) PMID:37664458
- fgf8a (fibroblast growth factor 8a): (Pharyngula:Prim-25, RNA in situ) PMID:22185793
- fgfbp1b (fibroblast growth factor binding protein 1b): (Hatching:Pec-fin, RNA in situ) PMID:29551495; (Pharyngula:Prim-25, RNA in situ) PMID:29551495; 2 more
- col10a1a (collagen, type X, alpha 1a): (Larval:Day 5, RNA in situ) PMID:16458879
- bmp4 (bone morphogenetic protein 4): (Pharyngula:High-pec, RNA in situ) PMID:22016187; (Pharyngula:Prim-25, RNA in situ) PMID:22016187
- tgfb3 (transforming growth factor, beta 3): (Pharyngula:High-pec, RNA in situ) PMID:22016187; (Pharyngula:Prim-25, RNA in situ) PMID:22016187
- fanci (FA complementation group I): (Hatching:Long-pec, RNA in situ) PMID:19101574
- irf6 (interferon regulatory factor 6): (Hatching:Long-pec, RNA in situ) PMID:19013452
- zfp36l2 (ZFP36 like 2 zinc finger CCCH-type): (Larval:Protruding-mouth, RNA in situ) PMID:38321215; (Larval:Day 4, RNA in situ) PMID:38321215; 1 more
- pitx2 (paired-like homeodomain 2): (Pharyngula:Prim-25, RNA in situ) PMID:22185793; (Hatching:Long-pec, RNA in situ) PMID:20881290; 2 more
- pitx3 (paired-like homeodomain 3): (Hatching:Long-pec, RNA in situ) PMID:22303467; (Larval:Protruding-mouth, RNA in situ) PMID:22303467
- dlx4a (distal-less homeobox 4a): (Hatching:Long-pec, RNA in situ) PMID:22303467
- evplb (envoplakin b): (Larval:Protruding-mouth, RNA in situ); (Larval:Day 5, RNA in situ)
- foxe1 (forkhead box E1): (Pharyngula:Prim-25, RNA in situ) PMID:25652407
- disp1 (dispatched RND transporter family member 1): (Hatching:Long-pec, RNA in situ) PMID:19948063
- shha (sonic hedgehog signaling molecule a): (Hatching:Long-pec, RNA in situ) PMID:18264099; (Pharyngula:High-pec, RNA in situ) PMID:12606280; 4 more
- brpf1 (bromodomain and PHD finger containing, 1): (Hatching:Long-pec, RNA in situ) PMID:18469222
- lbr (lamin B receptor): (Larval:Protruding-mouth, RNA in situ)
- bmp2b (bone morphogenetic protein 2b): (Pharyngula:Prim-25, RNA in situ) PMID:22016187; (Pharyngula:High-pec, RNA in situ) PMID:22016187
- nos2b (nitric oxide synthase 2b, inducible): (Larval:Protruding-mouth, RNA in situ) PMID:18498112

Further genes annotated to more specific terms (248):
acana, acvr2aa, acvr2ba, adam12b, adamts15a, adcyap1a, adipor1a, adipor1b, agr1, ahr2, alox12, ambra1a, ambra1b, anos1a, apoeb, aqp10b, arnt2, ascl1a, barx1, barx2, bdnf, bglap, bmp7b, bmper, brip1,
cacna1c, calb2b, caspa, caspb, casr, ccdc3b, ccl33.2, ccl33.3, ccn2a, ccn2b, cd36, chst6, cnmd, col11a1a, col11a1b, col11a2, col15a1b, col1a1a, col1a2, col2a1a, col5a1, cpa6, creb3l2, ctnnd1, ctsk,
cyp26a1, cyp26b1, dact1, dact2, dchs2, dcn, disc1, dkk1b, dlb, dlx1a, dlx2a, dlx2b, dlx3b, dlx4b, dlx5a, dlx6a, dym, edar, edaradd, egr1, epg5, esrp1, esrp2, etv4, etv5b,
fadd, fam20b, fancg, fat3a, fbln2, fbxw11b, fgf20a, fgfr1a, fgfr2, fgfr3, fgfrl1a, fjx1, frk, frzb, fzd7a, gata3, gdf5, gli1, gna11a, gna11b, gna12a, gna13a, gna13b, gna14, gna14a,
gna15.1, gna15.2, gna15.4, gnai1, gnai2a, gnai2b, gnai3, gnaia, gnal2, gnas, gnav1, gnaz, grem2b, gria4b, grip2b, grna.2, gsc, hapln1a, hdac4, hspb1, htr2b, icn, icn2, ihha, iqgap1,
jun, krt15, krt4, krt5, lgr4, lgr6, lhx6a, lpla, ltbp1, macc1, matn1, matn4, mb, mecp2, mef2ca, mef2cb, megf6b, mgp, mir200a, msmo1, msx1a, myod1, myog, nap1l1, ndnf,
nectin1a, nectin1b, nfybb, nkx3-2, notch1a, nr2f1a, nr2f1b, nr2f2, nr2f5, nr5a2, osr1, panx3, pappa2, pappaa, pax4, pax7a, pax9, pdgfaa, pdgfab, pdgfc, pitx1, plcb2, plekhh1, plxnb2a.1, polr1c,
prdm16, ptch1, ptch2, ptgdsb.1, pycard, ran, rltgr, rpe65b, rspo2, rspo3, runx2a, runx2b, runx3, rxfp2l, s100a10a, s100a10b, s100b, s100s, s100t, s100z, satb2, sbf1, sec24d, septin10, septin12,
sesn1, sgms2b, sh3bgrl2, shox, six1b, slc14a2, sod3b, sost, sox2, sox9a, sox9b, sp7, sparc, spata2, spint2, spp1, tapt1b, tas1r1, tas1r2.1, tas1r2.2, tas1r3, tas2r200.1, tas2r200.2, tbx22, tcf7,
tfe3b, tgfb2, tgfbi, tln1, tnfrsf1b, tnmd, trpm5, ucmab, unc5cb, uxs1, vcanb, vdra, vgll2a, vwa1, wls, wnt11f2, wnt5b, wnt9a, xylt1, zfhx3b, zfhx4, zfp36l1a, zgc:92360

Structure: oral region
Region of the head where the mouth and oral structures are located.
Identifier: ZFA:0000590
Parent terms: is a anatomical cluster; part of head
Child terms with annotated genes: mouth (80); oral epithelium (35); oral cavity (13); palatoquadrate arch (94); ventral mandibular arch (117); stomodeum (16); oral ectoderm (14)
